Organism: Candida albicans SC5314
Source: Gene Ontology annotations
Aspect: molecular function
Evidence codes: IBA biological aspect of ancestor; IEA electronic annotation

Genes annotated directly (2):
- POS5: enables, IEA
- CAALFM_C306110CA: enables, IBA

GO term: NAD+ kinase activity
Catalysis of the reaction: ATP + NAD+ = ADP + H+ + NADP+.
Identifier: GO:0003951
Synonyms: NAD kinase activity
Parent terms: is a kinase activity; is a phosphotransferase activity, alcohol group as acceptor
